Set: amnion epithelial cell line
Species: Homo sapiens
Database: Harmonizome dataset TISSUES Text-mining Tissue Protein Expression Evidence Scores
Set type: tissue
Association: protein-tissue associations from automated text-mining of biomedical literature
Measurement: association by text-mining

Genes (179):
NANOG, BAG3, HYI, FSD1, IFNA1, PKNOX1, NAMPT, NES, REV3L, HMGB3, EIF3K, CHKB, CDK10, CD44, SOX2, PTPA, CD38, EIF3H, DUT, CD34, KRT3, CHPT1, GPR132, MTA3, PCYT1B,
AQP3, CXCR5, FLT3, KLF4, DAZL, CDK5R1, CEPT1, GAB1, PDCL2, EIF2AK1, CD3G, NTF3, EGFR, SMPD1, BCL6, IFNL2, CD40, PMCH, KITLG, MTNR1A, TLR6, HOXB8, TNFRSF9, LYL1, LY9,
IL3, SOS1, EPO, DEFB103A, SOX17, IL7, BACH2, UCHL3, CD70, MTNR1B, TLR10, H2AX, CXCL12, HLA-G, THY1, FZD9, DEFB103B, IFNL1, GDF9, CARM1, CNTN1, TGFBR2, PARP1, CD59, TGM1,
SOCS3, BCL2, EIF2AK4, STYK1, TGFB1, TNFSF10, STAT5A, SYK, BDNF, CD27, GJB2, ETV1, SYCP3, PTPRC, PSIP1, ANXA3, ACTG2, TGFBR1, AICDA, FCER1G, IFNB1, B2M, CSTA, ITLN1, PCYT1A,
IL2, SLC35B2, RUNX1, HBB, PTPRN2, KLF1, ACP2, ACVR2A, PGAM1, ALPG, ALPL, ALPP, TCF12, ACVR1B, RAG1, ACTA2, SNAI1, STAT1, IFNL3, IGHV4-39, CYP1A1, CD9, PITX3, IL7R, RAD50,
TNF, CD55, TGFB3, CD4, TP53, RAG2, PHGDH, DLL1, CNTF, DGAT1, BTC, POU5F1, ZP3, ALB, TCF4, PTGDS, FLT1, KRT7, A1BG, SLPI, IL21, AURKA, RAF1, RAB27A, NEFM,
CD200, IL21R, CCNF, SMPD2, SRC, GRK2, ID3, CD40LG, MATK, ARHGEF1, CRK, UMOD, PPP2CA, CX3CL1, PROM1, LIG3, NOTCH2NLA, CCN1, NOTCH2, MMUT, FGF2, NOG, CDH1, TLR1, KRT19,
PSMA7, GDNF, CSF2, MGAM
